Organism: Homo sapiens
Source: miEAA, NPInter mature

microRNAs (1):
hsa-miR-125b-5p

microRNA set: CNGB1
